# sarcosinemia

Organism: Xenopus tropicalis
Source: Alliance of Genome Resources disease annotations
Evidence codes: IEA electronic annotation

An amino acid metabolic disorder characterized by increased concentrations of sarcosine in plasma and urine that has material basis in homozygous or compound heterozygous mutation in the SARDH gene on chromosome 9q34.2.

Associated genes (1):
- sardh (sarcosine dehydrogenase): implicated via orthology, IEA based on SARDH (Hsa)

Identifier: DOID:0112307
Synonyms: deficiency of sarcosin dehydrogenase complex; deficiency of sarcosine dehydrogenase complex; demethylation defect of N-methylglycine; hypersarcosinemia; SARCOS; SARCOSINE DEHYDROGENASE COMPLEX DEFICIENCY
Parent terms: is a autosomal recessive disease; is a mitochondrial metabolism disease; is a amino acid metabolic disorder
